Relations of Homo sapiens ST3GAL6 in curated interaction databases, through Pathway Commons

ST3GAL6 interacts with AKTIP (HPRD) [PMID 18799622]; AP3D1 (HPRD) [PMID 10559961]; APP (BioGRID) [PMID 21832049]; BAGE2 (BioGRID) [PMID 33961781]; C1orf54 (BioGRID) [PMID 33961781]; CHRNA3 (IntAct/BioGRID) [PMID 28514442]; CHRNA4 (BioGRID) [PMID 33961781]; CHRNB2 (BioGRID) [PMID 33961781]; CLEC2D (BioGRID) [PMID 33961781]; CLGN (BioGRID) [PMID 33961781]; HLA-DRA (BioGRID) [PMID 33961781]; HOOK1 (HPRD) [PMID 18799622]; HOOK2 (HPRD) [PMID 18799622]; HOOK3 (HPRD) [PMID 18799622]; INS (BioGRID) [PMID 33961781]; ITM2C (BioGRID) [PMID 33961781]; KLRC1 (BioGRID) [PMID 33961781]; MSMB (BioGRID) [PMID 33961781]; NCEH1 (IntAct/BioGRID) [PMID 28514442, 33961781]; PDGFRA (BioGRID) [PMID 33961781]; PON2 (IntAct/BioGRID) [PMID 26186194, 28514442, 33961781]; PSCA (BioGRID) [PMID 33961781]; PTCH1 (IntAct/BioGRID) [PMID 26186194, 28514442, 33961781]; RIGI (BioGRID) [PMID 32513696]; SCGB2A2 (BioGRID) [PMID 33961781].
ST3GAL6 interacts with SLAMF1 (IntAct/BioGRID) [PMID 28514442]; SPX (BioGRID) [PMID 33961781]; TAFA2 (BioGRID) [PMID 33961781].
ST3GAL6 is in a complex with EGFR (CORUM) [PMID 28423672].